# leukocyte activation

Organism: Xenopus tropicalis
Source: Gene Ontology annotations
Aspect: biological process
Evidence codes: IBA biological aspect of ancestor; IEA electronic annotation

A change in morphology and behavior of a leukocyte resulting from exposure to a specific antigen, mitogen, cytokine, cellular ligand, or soluble factor.

Genes annotated directly (3):
- prdx1 (peroxiredoxin 1): involved in, IBA
- prdx2 (peroxiredoxin 2): involved in, IBA
- prex1 (phosphatidylinositol-3,4,5-trisphosphate-dependent Rac exchange factor 1): acts upstream of or within, IEA

Further genes annotated to more specific terms (48):
sanbr, lck, ebi3, eomes, gpr183.2, batf, rag1, relb, LOC100493140, hspd1, cd79a, LOC100489117, cd22, syk, rnf168, sbno2, bank1, cd3e, cd3g, cd19, kars1, LOC100493300, flt3, rab44, dysf,
lcp2, ada, malt1, prf1, LOC101732506, tpd52, ifng, LOC100492973, cd40lg, cd79b, hsh2d, cd4, hells, hmcn1, axl, sh2d2a, rasgrp1, prkcb, kit, ada.2, rabl3, LOC100489487, itk

Identifier: GO:0045321
Synonyms: immune cell activation; leucocyte activation
Parent terms: is a cell activation; is a immune system process
Child terms with annotated genes: myeloid leukocyte activation (7); leukocyte activation involved in immune response (11); lymphocyte activation (41)
